# LESTAURTINIB

Organism: Homo sapiens
Source: Enrichr library DGIdb Drug Targets 2024
Set type: protein targets of a drug or compound
Resource: https://dgidb.org/

Genes (9):
NTRK3, FLT3, AR, HTT, NTRK2, NTRK1, JAK2, RET, MTOR
